Set: PMC9538974-JCB 202111137 TableS3.xlsx-AD16 EX527 Down Genes GO BP-Unnamed 47
Species: Homo sapiens
Database: Enrichr library Rummagene signatures
Study: PMC9538974
Set type: gene sets mined from supplementary tables of open-access papers
Resource: https://rummagene.com/

Labelled down (16):
- MMP28 (matrix metallopeptidase 28)
- PID1 (phosphotyrosine interaction domain containing 1)
- HMGCS1 (3-hydroxy-3-methylglutaryl-CoA synthase 1)
- ITGA7 (integrin subunit alpha 7)
- CCDC80 (coiled-coil domain containing 80)
- VCAM1 (vascular cell adhesion molecule 1)
- ALDH1L1 (aldehyde dehydrogenase 1 family member L1)
- KREMEN1 (kringle containing transmembrane protein 1)
- COL8A1 (collagen type VIII alpha 1 chain)
- PTN (pleiotrophin)
- AREG (amphiregulin)
- COL5A1 (collagen type V alpha 1 chain)
- IGFBP5 (insulin like growth factor binding protein 5)
- TGFBI (transforming growth factor beta induced)
- SERPINF1 (serpin family F member 1)
- CHST11 (carbohydrate sulfotransferase 11)
